# chemical compound accumulation: increased (malonaldehyde)

Organism: Saccharomyces cerevisiae S288C
Source: Saccharomyces Genome Database phenotype annotations

Genes whose perturbation gives this phenotype (3):
- TSA2 (thioredoxin peroxidase TSA2): null, classical genetics, hydrogen peroxide (3mM), elevated MDA levels in cells treated with H2O2; reduced in the ecm19-Δ tsa2-Δ double mutant PMID:41269904
- CAB1 (pantothenate kinase): reduction of function, classical genetics, permissive temperature (28°C), significant increase in MDA, an indicator of lipid peroxidation, relative to wt PMID:33396642
- CTA1 (catalase A): null, classical genetics, hydrogen peroxide (3mM), elevated MDA levels in cells treated with H2O2; reduced in the ecm19-Δ cta1-Δ double mutant PMID:41269904

Parent terms: is a chemical compound accumulation: increased
